# oxaloacetate transmembrane transporter activity

Organism: Dictyostelium discoideum
Source: Gene Ontology annotations
Aspect: molecular function
Evidence codes: IBA biological aspect of ancestor

Enables the transfer of oxaloacetate, the anion of oxobutanedioic acid, from one side of a membrane to the other.

Genes annotated directly (1):
- ucpC (mitochondrial 2-oxoglutarate/malate carrier protein): enables, IBA

Identifier: GO:0015131
Parent terms: is a C4-dicarboxylate transmembrane transporter activity
